# L-arginine import across plasma membrane

Organism: Xenopus tropicalis
Source: Gene Ontology annotations
Aspect: biological process
Evidence codes: IBA biological aspect of ancestor

The directed movement of L-arginine from outside of a cell, across the plasma membrane and into the cytosol.

Genes annotated directly (3):
- slc7a1 (solute carrier family 7 (cationic amino acid transporter, y+ system), member 1): involved in, IBA
- slc7a2 (solute carrier family 7 member 2 gene 1): involved in, IBA
- slc7a2.2 (solute carrier family 7 (cationic amino acid transporter, y+ system), member 2, gene 2): involved in, IBA

Identifier: GO:0097638
Synonyms: L-arginine import into cell
Parent terms: is a amino acid import across plasma membrane; is a L-arginine transmembrane transport
